# Epb4.1l4a

Organism: Mus musculus
Source: miEAA, miRTarBase mature

microRNAs (1):
- mmu-miR-34b-5p
